Solute carrier family 30 (SLC30)
Homo sapiens, HGNC gene groups

References: PMID:23506888.

Identifier: HGNC group 2181
Parent terms: subgroup of Solute carrier families (SLC)

Members (11):
SLC30A1, SLC30A10, SLC30A2, SLC30A3, SLC30A4, SLC30A5, SLC30A6, SLC30A7, SLC30A8, SLC30A9, TMEM163
